GO term: HUSH2 complex
Species: Macaca mulatta
Database: Gene Ontology annotations
Description: A protein complex that mediates transcriptional silencing of interferon-stimulated genes. In human, it is composed of TASOR2, PPHLN1 and MPHOSPH8.
Identifier: GO:0140286
Parent terms: is a chromatin silencing complex
Aspect: cellular component
Evidence codes: IEA electronic annotation

Genes annotated directly (3):
- MPHOSPH8 (M-phase phosphoprotein 8): part of, IEA
- PPHLN1 (periphilin 1): part of, IEA
- TASOR2 (transcription activation suppressor family member 2): part of, IEA
